GO term: protein branched polyubiquitination
Species: Bos taurus
Database: Gene Ontology annotations
Description: A protein ubiquitination process in which ubiquitin monomers are attached to a protein, and then ubiquitin polymers are formed by linkages between lysine residues at various positions of the ubiquitin monomers, forming branched linkages, such as K11/K48- or K11/K63-linked chains.
Identifier: GO:0141198
Parent terms: is a protein polyubiquitination
Aspect: biological process
Evidence codes: IEA electronic annotation; ISS sequence or structural similarity

Genes annotated directly (3):
- ANAPC13 (anaphase promoting complex subunit 13): involved in, ISS; IEA
- CDC26 (cell division cycle 26): involved in, IEA; ISS
- TRAF6 (TNF receptor associated factor 6): involved in, ISS; IEA

Genes annotated directly: involved in, IEA (7):
- ANAPC1 (anaphase promoting complex subunit 1)
- CDC16 (cell division cycle 16)
- UBR4 (ubiquitin protein ligase E3 component n-recognin 4)
- ANAPC4 (anaphase promoting complex subunit 4)
- ANAPC7 (anaphase promoting complex subunit 7)
- ANAPC5 (anaphase promoting complex subunit 5)
- ANAPC2 (anaphase promoting complex subunit 2)

Genes annotated directly: involved in, ISS (6):
ANAPC15, CDC27, CDC23, ANAPC11, ANAPC16, ANAPC10
